Erythrocyte Lactate Transporter Defect
Homo sapiens, Rat Genome Database disease ontology annotations

Identifier: DOID:9002353
Synonyms: Lactate Transporter Defect, Myopathy due to
Parent terms: is a muscular disease
Evidence codes: EXP inferred from experiment; IAGP association of genotype and phenotype

Genes annotated directly (1):
- SLC16A1 (solute carrier family 16 member 1): EXP from CTD; IAGP from OMIM; IAGP from ClinVar PMID:10590411; 1 more
